# abdominal tracheal pit 1

Organism: Drosophila melanogaster
Source: Alliance of Genome Resources curated wild-type expression

Tracheal pit of the first abdominal segment of the embryo.

Genes expressed here (1):
- unpg (unplugged): (embryonic stage 13, immunohistochemistry) PMID:8582298; (embryonic stage 13, RNA in situ) PMID:8582298

Identifier: FBbt:00000202
Synonyms: tracheal pit 3
Parent terms: is a abdominal tracheal primordium 1; is a abdominal tracheal pit
